Organism: Homo sapiens
Source: miEAA, miRTarBase mature

microRNAs (43):
hsa-miR-200c-3p hsa-miR-6499-3p hsa-miR-577 hsa-miR-424-5p hsa-miR-4524a-5p hsa-miR-219a-2-3p hsa-miR-6504-3p hsa-miR-5197-5p hsa-miR-126-3p hsa-miR-15a-5p hsa-miR-34b-5p hsa-miR-6069 hsa-miR-144-5p hsa-miR-497-5p hsa-miR-34a-5p hsa-miR-30a-5p hsa-miR-15b-5p hsa-miR-200b-3p hsa-miR-1257 hsa-miR-2115-3p hsa-miR-520d-5p hsa-miR-34c-5p hsa-miR-26a-1-3p hsa-miR-196a-5p hsa-miR-6838-5p
hsa-miR-4524b-5p hsa-miR-200a-3p hsa-miR-30b-5p hsa-miR-449a hsa-miR-195-5p hsa-miR-32-5p hsa-miR-524-5p hsa-miR-16-5p hsa-miR-664b-5p hsa-miR-556-3p hsa-miR-449b-5p hsa-miR-503-5p hsa-miR-548au-3p hsa-miR-219b-3p hsa-miR-26a-5p hsa-miR-25-3p hsa-miR-646 hsa-miR-3611

microRNA set: CCNE2
